# estrogen signaling pathway

Organism: Homo sapiens
Source: Rat Genome Database Pathway Ontology annotations
Evidence codes: IDA direct assay; ISO sequence orthology; TAS traceable author statement

Estrogens are C18 steroid hormones that constitute the females sex hormones. Estrogens signal via the estrogen receptor which, once activated, drives the expression of target genes.

Genes annotated directly (30):
- ASCC1 (activating signal cointegrator 1 complex subunit 1): TAS PMID:16394250
- CALCOCO1 (calcium binding and coiled-coil domain 1): TAS PMID:16394250
- CARM1 (coactivator associated arginine methyltransferase 1): TAS PMID:16394250
- CREBBP (CREB binding lysine acetyltransferase): TAS PMID:16394250
- DDX5 (DEAD-box helicase 5): TAS PMID:16394250
- DNAJA2 (DnaJ heat shock protein family (Hsp40) member A2): TAS PMID:18451092
- EP300 (EP300 lysine acetyltransferase): TAS PMID:16394250
- ESR1 (estrogen receptor 1): TAS PMID:16651458; TAS PMID:19274700; ISO PMID:17928626
- ESR2 (estrogen receptor 2): TAS PMID:19274700; ISO PMID:15564578; ISO PMID:17928626
- FKBP4 (FKBP prolyl isomerase 4): TAS PMID:18451092
- GPER1 (G protein-coupled estrogen receptor 1): TAS PMID:19274700; TAS PMID:19767412; ISO PMID:20445128
- HSP90AA1 (heat shock protein 90 alpha family class A member 1): TAS PMID:18451092
- HSP90AB1 (heat shock protein 90 alpha family class B member 1): TAS PMID:18451092
- HSPA4 (heat shock protein family A (Hsp70) member 4): TAS PMID:18451092
- MED1 (mediator complex subunit 1): TAS PMID:16394250
- NCOA1 (nuclear receptor coactivator 1): TAS PMID:16394250
- NCOA2 (nuclear receptor coactivator 2): TAS PMID:16394250
- NCOA3 (nuclear receptor coactivator 3): TAS PMID:16394250; ISO PMID:11713241
- NCOA6 (nuclear receptor coactivator 6): IDA PMID:10866662; TAS PMID:16394250
- NCOR1 (nuclear receptor corepressor 1): TAS PMID:16394250
- NCOR2 (nuclear receptor corepressor 2): TAS PMID:16394250
- NRIP1 (nuclear receptor interacting protein 1): TAS PMID:16394250
- PHB2 (prohibitin 2): TAS PMID:16394250
- PPID (peptidylprolyl isomerase D): TAS PMID:18451092
- PRMT1 (protein arginine methyltransferase 1): TAS PMID:16394250
- PTGES3 (prostaglandin E synthase 3): TAS PMID:18451092
- SIAH2 (siah E3 ubiquitin protein ligase 2): TAS PMID:16394250
- SRA1 (steroid receptor RNA activator 1): TAS PMID:16394250
- SRC (SRC proto-oncogene, non-receptor tyrosine kinase): ISO PMID:17928626; ISO PMID:20445128
- STIP1 (stress induced phosphoprotein 1): TAS PMID:18451092

Identifier: PW:0000507
Parent terms: is a sex steroids signaling pathway; is a transcription factor mediated signaling pathway; is a transcription pathway via transcription factor mediated signaling
